Transcription factor: ZIC1 (Zic family zinc finger 1)
Species: Homo sapiens
Database: ChEA3 tissue library, other lower GI
Content: genes co-expressed with the factor in samples of this tissue

Co-expressed genes (300):
ZIC4, ZIC2, ZIC5, RP5-1158E12.2, GAL3ST3, SBK2, ABCA4, CCKAR, COL11A1, TARDBPP1, AC090774.2, RP11-529A4.4, RP11-746M1.2, SOSTDC1, CTC-432M15.3, AC009237.17, AC009238.7, SSX1, ABLIM1, CDH6, LRRN4, FLG, GJA8, MAGEC2, CRIPTOP7,
SPOCK2, CTD-2127O16.2, CLDN16, IGFL1, TRIM49C, HOXC13, TRIM49, LEUTX, MAGEC1, RP11-432M8.17, PRAMEF2, SUMO2P1, RP11-688H10.1, KRT75, TRIM53AP, TRIM49D1, FOXR2, EYA4, RP11-554D14.4, MRPL45P1, RP11-432M8.11, OR2T3, KRT6A, TRIM43, CT47A7,
RP4-789D17.4, MRGPRX1, RP1-253B10.1, WFDC9, TRIM53BP, CTC-459F4.7, TRIM53CP, MAGEA11, RP11-548K12.4, OTX1, SSX2, IGFL1P1, RP11-554D14.3, MARK2P5, RP11-415I12.2, TRBV7-4, TRBV5-8, PRAMEF27, PRAMEF5, CLDN1, TRIM51BP, TAF9P3, TRBV5-7, AC093698.4, OR13K1P,
RP11-322L17.1, PRAMEF34P, TRBV5-4, MAGEA12, MYL7, RP11-366M4.19, AC002075.3, WNT10A, ATP6V1E1P1, FKBP1AP2, LONRF2P1, AC005758.1, RP11-807H22.6, SOD2P1, PDSS1P2, PRAMEF12, GTF3AP2, AC009237.16, MRPL49P2, RP11-252I13.1, UPK3B, RP11-134E15.1, BCRP9, AMBN, RP11-811I15.1,
RP11-321E2.8, AP000705.6, OR2T2, RP4-775C13.3, HMGN1P17, CARS1P2, MBD3L2, MTND2P23, GRM8, KLK5, H2AC9P, RP11-447G11.1, RP11-344E13.1, UBTFL3, GYG1P2, RP11-432M8.9, SELENOV, ACTN4, PRDM13, AC254944.1, TRBV7-7, OR5AW1P, H2BW1, DHFRP1, RP11-698E18.1,
FSCB, RP11-548B3.3, CALHM4, RP11-547M24.1, SLC4A10, FAT2, RNASEH1P2, OR2T11, KRT80, KRTAP19-7, PRPF19P1, RARRES2P8, RP11-478L17.1, SSU72L1, RP11-25D10.2, AC104389.32, RP11-321E2.13, OR7E19P, SSU72L4, MBD3L3, EPCIP, RP1-179P9.3, SNRPD2P2, RP11-432M8.8, AC009238.8,
CTB-161J7.2, GRIN2B, SLC6A15, GNG5B, TENT5D, RGS7, RP11-351I24.3, SSU72L6, TRBV17, SLC38A8, PRAMEF8, EPHA7, RP11-50D9.4, RP11-466C23.5, OVOL3, TBX20, RP11-69L16.6, ZNF619P1, RP11-286B5.1, RP11-419C19.1, CTC-534B23.1, KRT8P10, CRB2, RP11-123C21.1, PDCL2,
HTR2C, RPE65, TRBV12-2, SLC48A1, GPR45, OTX2, NKX2-4, RP11-287D1.3, RP11-188I24.1, RP5-862P8.3, PHF2P2, TEX36, SLC7A5, SSX2B, SLC39A12, EMX1, YBX1, OR11N1P, RP11-680E19.2, CDH2, WFDC13, PLK2, WFDC10A, RP11-560I19.2, OR51M1,
ALPK2, MAGEA3, VIT, TRBV12-5, RP11-167P23.4, CTD-2535P7.2, PRAMEF4, RP11-1079J22.1, RP11-1324A7.2, RP11-476J6.1, RP11-554D14.5, RP11-702C7.2, SLC2A3P1, RP11-12D5.3, CELA3A, RP11-9G10.1, APLP1, PCDHA12, NDUFB4P9, RP4-663N10.2, AKAP8P1, GRID2, PRSS1, HIGD1AP15, MBD3L4,
AJUBA, PRSS3P2, ANKRD1, OR2G6, RPL31P61, DLX4, CPA2, PPP4R3C, RP11-735A19.2, RASSF8, FGF18, ZFP64P1, CPA1, RP11-548K12.10, PCDHAC2, PTF1A, AC000362.1, CELA2B, AC079741.2, CPNE4, OR51B8P, RP11-1113L8.6, SLC2A12, YWHAEP1, F5,
TRBV12-1, LGALS14, NDUFB9P2, OR2T34, RDH8, BARHL2, AC006262.11, HMGN3P1, AC021876.4, RP11-321E2.10, PRAMEF7, SCGB1C2, AMY2B, PRSS3P3, AC008171.1, LL0XNC01-138C3.2, RNASEH1P1, PCDHGC4, CELA3B, RPSAP44, OR10A3, LSM12P1, PNLIPRP1, CCNI, RP11-536C10.26,
RP11-731C17.1, ENTREP2, OR2W3, RP11-305F5.2, YPEL5P1, TRIM43B, CRLS1, PRAMEF14, SPON1, ISL1, MFRP, RPSAP28, ANKH, BP-2171C21.5, VN1R28P, AHCYP8, TRIM48, RP11-543E8.2, PODXL, SLC13A4, ST13P14, RP11-520B13.8, OR2T32P, RP5-837J1.1, WNT2B
